antiviral innate immune response
Canis lupus familiaris, Gene Ontology annotations

A defense response against viruses mediated through an innate immune response. An innate immune response is mediated by germline encoded components that directly recognize components of potential pathogens.

Identifier: GO:0140374
Parent terms: is a innate immune response; is a defense response to virus
Aspect: biological process
Evidence codes: IBA biological aspect of ancestor; IEA electronic annotation; ISS sequence or structural similarity

Genes annotated directly (4):
- OAS1 (2'-5'-oligoadenylate synthetase 1): involved in, IBA; IEA
- DUOX1 (dual oxidase 1): involved in, ISS; IEA
- MORC3 (MORC family CW-type zinc finger 3): involved in, IBA; IEA
- DHX58 (DExH-box helicase 58): involved in, IBA; IEA

Genes annotated directly: involved in, IEA (45):
ATAD3A, TRIM28, DHX16, CGAS, TRIM59, OTUD4, KAT2A, DHX15, MYO1F, MAVS, PBLD, TRIM14, NLRP6, TRIM21, SERINC5, CLPB, SYK, CARD8, LOC119877539, DHX35, TRIM32, TRIM11, SENP7, NMBR, NCK1,
TRIM25, USP20, HERC5, TRIM65, NLRP1, TRIM7, PHB1, SERINC3, TRIM27, AKAP1, RNF135, USP44, DUS2, TRIM62, CXCL10, TRIM10, PDE12, IFIH1, TNF, RELA

Genes annotated directly: involved in, IBA (6):
- IFIT2 (interferon induced protein with tetratricopeptide repeats 2)
- IFIT3 (interferon induced protein with tetratricopeptide repeats 3)
- LOC477518 (oligoadenylate synthetase-like 2)
- LOC488947 (interferon-induced protein with tetratricopeptide repeats 1)
- OAS2 (2'-5'-oligoadenylate synthetase 2)
- OAS3 (2'-5'-oligoadenylate synthetase 3)
